GO term: regulation of macrophage inflammatory protein 1 alpha production
Species: Sus scrofa
Database: Gene Ontology annotations
Description: Any process that modulates the frequency, rate, or extent of production of macrophage inflammatory protein 1 alpha.
Identifier: GO:0071640
Synonyms: regulation of CCL3 production; regulation of chemokine (C-C motif) ligand 3 production; regulation of MIP-1a production
Parent terms: is a regulation of chemokine production
Regulates: regulates macrophage inflammatory protein-1 alpha production
Child terms with annotated genes: negative regulation of macrophage inflammatory protein 1 alpha production (1)
Aspect: biological process
Evidence codes: IEA electronic annotation

Genes annotated directly (1):
- TREM2 (triggering receptor expressed on myeloid cells 2): involved in, IEA

Further genes annotated to more specific terms (1):
ARG2
